Organism: Homo sapiens
Source: ChEA3, GTEx co-expression library
Content: the 300 genes whose expression follows the factor's most closely across GTEx samples

Co-expressed genes (300):
ACOX2, MGMT, DHRS4L2, NIT2, LCAT, C8orf82, HAAO, ECHDC2, GALT, RFNG, IL17RC, FMO3, UPB1, GLYAT, ADH4, TTC36, UROC1, BHMT2, DCXR, HMGCL, ACSM2A, FBXO17, GLYCTK, SLC22A7, GRTP1,
FTCD, DMGDH, CYP4A22, AFM, DHRS4, NR1I3, TP53TG1, TTC31, TMEM220, ACSM5, GBP7, HGFAC, EHHADH, GRHPR, C3P1, FETUB, ADH6, SLC22A25, GCGR, TMEM220-AS1, ABCC6P1, TMPRSS6, ACSM2B, ABCG5, F10,
LINC02499, ACBD4, GPT, ZGPAT, HAO2, BCL7C, PROC, ADI1, RDH16, KLKB1, CYP2C9, APOC4, PAH, ACADSB, AGXT, CLDN14, BPHL, ADH1A, CYP2D7, UGT2B10, CYP2C8, ECHS1, CYP4A11, AKR1D1, FMO4,
SLC27A5, DBH-AS1, LINC02484, CYP39A1, COPZ2, LPAL2, FUOM, APOM, MPST, FAM99B, GLYATL1, AR, SCP2, PROZ, APOC2, SLC2A2, RTP3, LINC01558, CYP2A6, APOC1P1, HSD17B10, ABCC6, RAB39B, F7, GRB14,
MOGAT1, HSD17B13, LBX2, PLEKHB2, GYS2, ORAI3, SHMT1, SLC22A1, EXOC3L4, SUOX, BHMT, HMG20B, DPYS, F12, HISLA, NPC1L1, APOC3, SLC10A1, HPD, MAT1A, ABHD14B, PKLR, ARID3C, KNG1, SLCO1B3,
ACOT12, LECT2, MTARC2, AZGP1P1, PPP1R3B, CLYBL, PFKFB1, PIPOX, PLGLA, MLXIPL, SIVA1, PECR, LBX2-AS1, SERPIND1, SMLR1, IL11RA, HNF4A-AS1, LINC01780, CNGA1, F13B, LRRC3, NUBP2, SLC28A1, OGFR-AS1, PRODH2,
OSGIN1, ANG, SLC25A10, SPP2, APOA2, TAOK3, EPHX2, CYP2D6, SLC22A24, FBXL12, PON1, AP2B1, PGLYRP2, AHSG, DECR2, USH2A, DNMT3L, SMO, AFP, GCHFR, FAH, CYP27A1, HRG, DNAJC5, ADHFE1,
HINT2, SLC38A3, SLC22A9, CLTC, AOPEP, RBP4, DMRTA1, TTR, ABCG8, PANK1, ANGPTL3, GDPD1, RNASE4, PRKCZ, CYP4F2, ISOC2, SPRYD4, LINC01124, DDTL, ALDH8A1, FAM169A, CYP1A2, SNX21, SLC25A47, FYB2,
AKR1C4, LIPC, SLC38A4, SERPINF2, RFPL4A, RNFT2, F11, EIF4E, CYP2E1, HAO1, CSAD, KIF3A, LINC01831, SLC22A10, BAAT, GTF2IRD2B, MATR3, LINC02428, ASS1, SLCO1B7, GLTPD2, UGT2B7, IDO2, SYNJ1, NETO2,
NECAP1, MBL2, LINC02362, NOTUM, APOA1, A1CF, GDAP1, KDM8, LINC01018, ATP6V1C1, ADRA1A, GSTZ1, SAMD12, YWHAE, FAM99A, IMMP2L, SLC25A13, RBFA, AMT, MAP7D2, CYP8B1, ARF3, GNB1, A1BG, ABCC6P2,
ITIH1, ZNHIT1, KIF3B, SIGMAR1, PXMP2, DHRS1, CCS, SCAMP5, HSPA13, DCAF7, LINC00885, NAT2, GCKR, AVL9, CDK5R1, KIF2A, GPR19, RNASE13, TMEM82, KIAA0319, OTC, CFHR2, CAT, ATP13A2, APOC1,
APOA5, PEMT, SHLD2P1, PNPLA3, STYX, IGFALS, XYLB, ADORA2A-AS1, PAFAH1B2, RAB11B-AS1, AGMO, ECI1, MMAB, PRKACB, ASGR1, LIME1, SELENOT, GHR, ACADS, ZNF511, SPATA2, CTDSP1, KIF1A, DMXL2, LINC02453

Transcription factor: SLC2A4RG (SLC2A4 regulator)
